Organism: Homo sapiens
Source: ChEA3, GTEx co-expression library
Content: the 300 genes whose expression follows the factor's most closely across GTEx samples

Co-expressed genes (300):
DEDD, YY1AP1, AGO2, UBAP1, GMEB1, ZNF438, HAPSTR1, SLC15A4, LENG1, ZC3H10, TTI2, TAF12, DNTTIP1, SH2B2, ZNF586, NFATC3, ALKBH1, CYB5R4, CDC26, CEP63, SMNDC1, BUD13, UIMC1, PIAS1, CYREN,
NKAP, FBXL20, RSBN1, ELL, NR2C2, LSM12, HTRA2, STK40, GYG1, RBM15, SSH2, USP10, SCNM1, JMJD6, PHF20, TLK2, DDX59, FAM53C, MTF1, TFIP11, PPP2R3C, MEMO1, SGF29, RMC1, SMG1P5,
RELT, GPANK1, RARA, UBE2R2, USP39, SH3GLB1, HSPBAP1, TMEM140, ING1, ZNF526, ZNF592, TMLHE, ZNF394, AKIRIN2, NUTM2B-AS1, MYNN, PATL1, CRNKL1, H2BC4, SLC16A3, VCPIP1, VTI1A, AP5B1, THOC5, ZNF407,
KLHL8, UBE2D1, IL6R, PCBP1, UBALD2, RNF111, RAF1, CCDC174, SLC7A6OS, BANP, CDK5RAP2, GNA13, PRPF18, MCPH1, METTL22, USP15, DYSF, TYW2, SMAP1, RARA-AS1, FNIP1, ZNF79, SHLD1, TOX4, POLR1H,
CFLAR-AS1, COP1, CHIC2, STK17A, SLC22A4, BIN3, PPP1R3D, KBTBD4, UBR5-DT, ZNF230, BACC1, MIF4GD, SNAP23, PHC2, MIR646HG, TOP3A, UFD1, C18orf21, CWF19L1, PPP3CC, GNL3L, INTS12, NAIF1, ISY1, MAP2K6,
PPM1D, GABRR2, H2BC11, BACH1, ZNF433-AS1, TNPO3, C19orf38, MEFV, ZMAT5, USP32, NHSL2, TBC1D25, SPRTN, OSER1, NCF2, RHOG, QTGAL, PGS1, PIK3CG, CCNK, IRF2, FBXO38, LSM10, CLEC4A, STAT5B,
DHX34, LIX1L-AS1, CDK11B, TLR9, NME6, GPR141, TFEB, LILRB3, HBB, PCNX1, ZNF746, MAD2L2, NSUN5, NRBF2, SIRPB1, BCL6, LUCAT1, TANGO6, PPP1R18, SRPK1, SNAI3, ZNF410, TAF3, GPATCH3, KPNA1,
SRRD, NGLY1, TPK1, TMEM11, KATNA1, RGL4, THAP1, DYM, MTMR14, LIN37, ARL11, CCDC126, ADGRG3, UBOX5, RIPOR2, CSGALNACT2, RASGRP4, BST1, PDK3, BIN2, CKLF, FPR2, C3orf86P, NINJ2, GRK6,
AOC2, HBA2, ZFAND3, RNF169, NME8, DLEU2, SIGLEC5, PELATON, FBXL5, CARD8-AS1, TRAF6, CLP1, APBA3, RIN3, SP110, SPI1, ZNF341, CEACAM3, GPSM3, FAM89B, LINC02035, MED11, SMG1P3, TCP11L2, LILRA6,
H3-3A, SAP30, TNFRSF10C, NFE2, TBK1, DOK3, HRH2, AXIN1, SNW1, SNORD89, TREM1, ADAM8, ZNF18, PSTPIP1, LRRC25, BMX, ADPRM, GABPB1, PHF21A, WAS, RAB5IF, RGS19, CSF2RA, EVI2B, SLC25A19,
FBXO6, OSBPL11, NCF4, HCK, TSSC4, ZNF354A, RAMAC, MTX1, TLR1, KAT5, R3HCC1L, CSNK1A1L, SLC43A2, CXorf38, C5AR2, FAM157A, MED30, KCMF1, VAV1, ERI1, CD300LF, SNX20, RNF10, PROK2, MSL3,
ZNF398, UBXN2B, TMEM71, FGD3, SELPLG, FGR, FCGR2A, IGSF6, PILRA, TREML3P, PNRC1, CBL, CHUK, SIGLEC7, OSCAR, CAB39, ADGRE2, LILRA2, RPAP3, ARID3B, SH2D1B, ST20, ARRB2, APBB1IP, SUPT4H1

Transcription factor: ZNF143 (zinc finger protein 143)
